Organism: Homo sapiens
Source: ChEA3 tissue library, muscle
Content: genes co-expressed with the factor in samples of this tissue

Co-expressed genes (300):
ASF1B, NCAPG2, EXO1, FANCI, BLM, FANCA, DHFR, DTL, USP1, RAD54L, RFC3, MNX1, NKX2-4, E2F2, CDC45, RFC5, RNASEH2A, NCAPD3, CDC7, MCM4, BARHL2, ERCC6L, RPS2, ZWINT, SPDYC,
CDC25A, FEN1, CKMT1B, DDX12P, ZIC5, FOXG1, NEMP1, PKMYT1, TCF19, TIMELESS, SMC1A, NUSAP1, CDK2, HOXD13, CDT1, CDCA5, RADX, MCM2, CDC6, FANCD2, NMU, RFC2, MYBL2, RP11-599J14.2, CRYGD,
NUP205, NKX2-8, HMGN2, RP5-862P8.2, MCM10, NKX2-2, PARP1, NCAPH, NKX2-1, IRS4, MAD2L1, CKMT1A, POLA2, RP6-24A23.6, RRP1B, PRC1, DLX4, FANCG, ZIC2, HMX2, TROAP, RRM1, FBXO5, TICRR, SCML2,
CDK1, BRCA1, RPS4X, PCNA, DMBX1, RECQL4, RRM2, CCNE2, SFTA3, LBR, CHTF18, GINS1, PDX1, TLX3, MAP7D2, HAUS6, ESPL1, RP11-746P2.3, FOXM1, MCM3, PLAC1, TACC3, TOP2A, RUMY4, DDX11,
FOXB1, CSNK1E, SMC4, E2F1, MZT1, RAD51AP1, RNF138, HASPIN, PRDM13, EME1, CENPU, SLAIN1, DSN1, GFI1, LIG1, RUMY2, RBM11, CBY2, KIF4A, ZBTB33, POU4F1, KIFC1, GSTM3P1, GTSE1, EEF1G,
NUP210, IQGAP3, GLA, NUF2, RP11-22B23.1, FIGNL1, UBE2C, RP11-819M15.2, KIF11, DEPDC1, BORA, PRELID1P1, MIS18A, NEIL3, FOXC1, DCLRE1A, C9orf40, RUMY1, BIRC5, AP000936.1, SP9, PLK4, C21orf58, NKRF, GLO1,
CENPH, MSH2, FOXRED2, CAMKV, MCM7, HNRNPA1, SPAG5, OTX1, CSE1L, BCOR, KIF22, TUBA1B, CASP2, PYGL, ALG6, YWHAE, HPRT1, POLE, ANKRD34B, SMIM45, CARMIL3, EN2, DONSON, H2BW1, PMAIP1,
MTFR2, NUP133, NSD2, MAGEB2, RPL36A, NCAPG, PRIM1, LMX1B, UTF1, AC007919.18, SNRPB, RBBP4, LMNB1, RFWD3, NUP62CL, DCLRE1B, SCML1, KLRG2, MCM5, DARS2, GRID2IP, MCM6, HOXD10, RDM1, SRP9,
LARGE2, RHBDL3, NUCKS1, OLIG2, TOPBP1, RPL4, RPL7A, SERBP1, SYNGR4, RBBP7, NUP85, MELK, E2F6P4, TMPO, BRIP1, BEX5, XRCC6, PRR14, PTGES3, HMX1, PASK, UPF3B, NCAPH2, UBE2T, HEY1,
MYT1, PRSS30P, HNRNPA2B1, CTD-2318O12.1, TCOF1, GLB1L2, INCENP, RFC4, MAGEB18, CDCA7, SSRP1, GEMIN4, CHAF1A, SF3B3, SASS6, JPT2, CCT4, NEK2, TMEM106C, NCAPD2, CALCB, POLD1, ARHGAP19, PABIR2, FMR1,
AC091654.7, ATAD5, SUPT16H, GART, TRAIP, RP11-423H2.1, TTK, AURKB, NDC1, ARF1, RRM2P3, TEDC2, ZWILCH, CD19, TUBG1, MDC1, GMNN, RPA2, POC1A, PKN3, WDR76, KNTC1, AGK, NUP160, RAD51,
DUSP9, KIF18B, RNF40, NUP155, DNA2, UBA2, ZIC3, IPO9, PADI3, BEND4, CKAP2, RAB6D, RCCD1, UBR7, HMGN1, SKA3, RPL39, CENPM, HELLS, CNOT6, INTS14, CIP2A, RCC2, CCSAP, SLC35B4

Transcription factor: TP73 (tumor protein p73)
